GO term: ceramide transfer activity
Species: Canis lupus familiaris
Database: Gene Ontology annotations
Description: Removes a ceramide from a membrane or a monolayer lipid particle, transports it through the aqueous phase while protected in a hydrophobic pocket, and brings it to an acceptor membrane or lipid particle.
Identifier: GO:0120017
Synonyms: ceramide carrier activity
Parent terms: is a sphingolipid transfer activity
Child terms with annotated genes: cerebroside transfer activity (1); ceramide 1-phosphate transfer activity (5)
Aspect: molecular function
Evidence codes: IBA biological aspect of ancestor; IEA electronic annotation

Genes annotated directly (1):
- PLTP (phospholipid transfer protein): enables, IEA

Genes annotated directly: enables, IBA (4):
- PHETA1 (PH domain containing endocytic trafficking adaptor 1)
- PHETA2 (PH domain containing endocytic trafficking adaptor 2)
- PLEKHA3 (pleckstrin homology domain containing A3)
- PLEKHJ1 (pleckstrin homology domain containing J1)

Further genes annotated to more specific terms (5):
CPTP GLTP GLTPD2 MTTP PLEKHA8
